Organism: Canis lupus familiaris
Source: Gene Ontology annotations
Aspect: biological process
Evidence codes: IEA electronic annotation; ISS sequence or structural similarity

Genes annotated directly (1):
- SIRT5 (sirtuin 5): involved in, IEA; ISS

Further genes annotated to more specific terms (8):
H6PD DGKQ BGLAP EGR1 CLCN2 ADCK2 PPTC7 FANCD2OS

GO term: regulation of ketone biosynthetic process
Any process that modulates the frequency, rate or extent of the chemical reactions and pathways resulting in the formation of a ketone, carried out by individual cells.
Identifier: GO:0010566
Parent terms: is a regulation of biosynthetic process; is a regulation of ketone metabolic process; is a regulation of small molecule metabolic process
Regulates: regulates ketone biosynthetic process
Child terms with annotated genes: regulation of ubiquinone biosynthetic process (2); regulation of aldosterone biosynthetic process (1); regulation of cortisol biosynthetic process (2); regulation of progesterone biosynthetic process (2); regulation of testosterone biosynthetic process (2)
